Organism: Gallus gallus
Source: Gene Ontology annotations
Aspect: molecular function
Evidence codes: IBA biological aspect of ancestor; IEA electronic annotation; ISS sequence or structural similarity

Genes annotated directly (3):
- EOGT (EGF domain specific O-linked N-acetylglucosamine transferase): enables, IEA; ISS; IBA
- OGT (O-linked N-acetylglucosamine (GlcNAc) transferase): enables, IEA
- POMGNT2 (protein O-linked mannose N-acetylglucosaminyltransferase 2 (beta 1,4-)): enables, IBA; IEA

GO term: protein O-acetylglucosaminyltransferase activity
Catalysis of the reaction: UDP-N-acetyl-D-glucosamine + [protein]-L-serine = UDP + [protein]-3-O-(N-acetyl-D-glucosaminyl)-L-serine, or UDP-N-acetyl-D-glucosamine + [protein]-L-threonine = UDP + [protein]-3-O-(N-acetyl-D-glucosaminyl)-L-threonine.
Identifier: GO:0097363
Synonyms: O-GlcNAc transferase; O-linked N-acetylglucosaminyltransferase; OGTase; protein O-GlcNAc transferase activity; UDP-N-acetyl-D-glucosamine:protein-O-beta-N-acetyl-D-glucosaminyl transferase
Parent terms: is a acetylglucosaminyltransferase activity; is a catalytic activity, acting on a protein
